Organism: Homo sapiens
Source: Harmonizome dataset GO Cellular Component Annotations 2015
Set type: cellular component

Genes (77):
AAAS, AGFG1, AHCTF1, BAK1, BAX, BCL2, C5, C6, C7, C8A, C8B, C8G, C9, CD34, DDX19A, DDX19B, EIF5A, EIF5A2, EIF5AL1, ENY2, GLE1, IPO4, IPO5, IPO7, KPNA1,
KPNA3, KPNB1, MAD1L1, MAD2L1, MCM3AP, MVP, MX2, MYO1C, NDC1, NUP107, NUP133, NUP153, NUP155, NUP160, NUP188, NUP205, NUP210, NUP214, NUP35, NUP42, NUP50, NUP54, NUP58, NUP62, NUP62CL,
NUP88, NUP93, NUP98, NUTF2, NXF1, NXT1, PIK3R4, POM121, RAE1, RAN, RANBP17, RANBP2, RANGAP1, RGPD8, SENP2, SNUPN, SUMO1, TMEM33, TNKS, TOMM40, TOMM40L, TPR, VDAC1, VDAC2, VDAC3,
XPO7, XPOT

Gene set: pore complex
Any small opening in a membrane that allows the passage of gases and/or liquids. (Gene Ontology, GO_0046930)
Link: http://amigo.geneontology.org/amigo/term/GO:0046930
